Organism: Homo sapiens
Source: Harmonizome dataset Rummagene Transcription Factor Associations 2026
Set type: transcription factor
Association: gene-transcription factor associations from automated text-mining of biomedical literature
Measurement: association by text-mining

Genes (10):
F3, BHLHE40, INHBA, CEBPB, CCNL1, CCL20, NAMPT, TAP1, IL15RA, NFKB2

Gene list: PMC12146336-Data_Sheet_1.pdf-130-FOSL1_FOSL1
Study: PMC12146336
